Organism: Caenorhabditis elegans
Source: Alliance of Genome Resources curated wild-type expression

Genes expressed here (1):
- lin-29 (C2H2-type domain-containing protein;Zinc finger transcription factor lin-29): (Nematoda Life Stage, immunohistochemistry) PMID:9986728

Structure: B.ppa
post-embryonic cell of pedigree B.ppa
Identifier: WBbt:0007074
Parent terms: is a post-embryonic cell
